# pericentric heterochromatin

Organism: Canis lupus familiaris
Source: Gene Ontology annotations
Aspect: cellular component
Evidence codes: IBA biological aspect of ancestor; IEA electronic annotation

Heterochromatin that is located adjacent to the CENP-A rich centromere 'central core' and characterized by methylated H3 histone at lysine 9 (H3K9me2/H3K9me3).

Genes annotated directly (6):
- ATRX (ATRX chromatin remodeler): is active in, IBA | located in, IEA
- CBX1 (chromobox 1): is active in, IBA; IEA
- CBX5 (chromobox 5): is active in, IBA | located in, IEA
- HELLS (helicase, lymphoid specific): is active in, IBA | located in, IEA
- LOC119864623 (chromobox protein homolog 3-like): is active in, IBA
- SIRT6 (sirtuin 6): is active in, IEA

Genes annotated directly: located in, IEA (17):
BAZ1A, BAZ1B, CENPA, CENPB, CENPC, CHRAC1, DNMT1, ESCO2, INCENP, KDM4A, KMT5C, MACROH2A1, NCAPD3, SNAI1, UHRF2, ZNF512, ZNF618

Identifier: GO:0005721
Synonyms: centric heterochromatin; centromeric heterochromatin
Parent terms: is a heterochromatin; part of chromosome, centromeric region
